Organism: Homo sapiens
Source: Human Reference Atlas ASCT+B tables
Organ: bone marrow

Gene markers (3):
CD34, FLT3, SPINK2

Protein markers (11):
CD2-, CD34hi, CD56-, GYPA, CD14-, CD38-, CD90-, CD19-, CD16-, CD45RA-, CD3-

Cell type: multipotent progenitor cell, bone marrow
Located in: Bone marrow
